Organism: Homo sapiens
Source: Enrichr library lncHUB lncRNA Co-Expression
Set type: genes whose expression correlates most with the named gene across public RNA-seq samples
Resource: https://amp.pharm.mssm.edu/lnchub/

Genes (100):
A2M, ACTA2, ADGRA2, ADPRH, AIRE, ANXA6, ARHGEF25, ASB2, BRF2, C11orf96, C1orf54, CALHM2, CAVIN1, CAVIN3, CCDC102A, CCDC28B, CD81, CDKN2C, CHST14, CNN1, CNPY4, COL4A2, COPZ2, CSRP1, CZIB,
DACT3, DCHS1, DEFB124, EFEMP2, EMILIN1, FEZF2, FHL3, FKBP7, FRMD4A, FZD7, GJC1, GLIPR2, GPR137, GPR161, IL17REL, IL1R2, IL27RA, ILK, ITGA7, JAM3, JPH2, KANK2, KCNMB1, LAMA4, LGALS1,
LGI2, LIX1L, LMOD1, LOXL3, MCAM, MRGPRF, MSRB3, MYL6B, MYL9, NECAP2, OLFML3, OPN1SW, OR56A3, P3H1, PCSK7, PDLIM7, PGM5, PKIG, PLEKHO1, PLEKHO2, PLN, PNMA6E, PRELP, PRRX1, R3HCC1,
RAB9B, RAMP2, RASL12, RELB, REM1, RNF150, S1PR2, SEL1L2, SELENOM, SMIM10, SMTN, SOX14, SPIB, SRSF12, ST3GAL2, SYDE1, TAF10, TAGLN, TAMALIN, TBXA2R, TCF23, TGFB1I1, TPM2, TRAF2, TREH

Gene list: LINC00028
